GOBP_CARDIAC_NEURAL_CREST_CELL_DIFFERENTIATION_INVOLVED_IN_HEART_DEVELOPMENT
Mus musculus, MSigDB 2026.2.Mm, GO biological process

cardiac neural crest cell differentiation involved in heart development

Exact source: GO:0061307

Members (18):
- Ankrd11 (ankyrin repeat domain 11)
- Jag1 (jagged 1)
- Hes1 (hes family bHLH transcription factor 1)
- Dicer1 (dicer 1, ribonuclease type III)
- Mapk3 (mitogen-activated protein kinase 3)
- Sema3c (sema domain, immunoglobulin domain (Ig), short basic domain, secreted, (semaphorin) 3C)
- Folr1 (folate receptor alpha)
- Bmp7 (bone morphogenetic protein 7)
- Bmp4 (bone morphogenetic protein 4)
- Ednra (endothelin receptor type A)
- Cited2 (Cbp/p300-interacting transactivator, with Glu/Asp-rich carboxy-terminal domain, 2)
- Edn1 (endothelin 1)
- Mapk1 (mitogen-activated protein kinase 1)
- Mir452 (microRNA 452)
- Pitx2 (paired-like homeodomain transcription factor 2)
- Twist1 (twist basic helix-loop-helix transcription factor 1)
- Cdc42 (cell division cycle 42)
- Hand2 (heart and neural crest derivatives expressed 2)
